# enzyme inhibitor activity

Organism: Pseudomonas aeruginosa PAO1
Source: Gene Ontology annotations
Aspect: molecular function
Evidence codes: IBA biological aspect of ancestor

A molecular function regulator that reduces a catalytic activity.

Genes annotated directly (1):
- minC (septum formation inhibitor): enables, IBA

Further genes annotated to more specific terms (6):
- aprI (alkaline proteinase inhibitor AprI)
- eco (ecotin)
- icp (inhibitor of cysteine peptidase)
- PA1772 (ribonuclease activity regulator protein RraA)
- PA4489 (hypothetical protein)
- PA4530 (zinc-binding protein)

Identifier: GO:0004857
Parent terms: is a enzyme regulator activity; is a molecular function inhibitor activity
Child terms with annotated genes: DNA topoisomerase type II (double strand cut, ATP-hydrolyzing) inhibitor activity (1); peptidase inhibitor activity (4); nuclease inhibitor activity (1)
